microRNA set: netrin receptor activity involved in chemorepulsion (GO:0005043)
Species: Homo sapiens
Database: miEAA, GO Annotations indirect mature

microRNAs (18):
- hsa-miR-199a-3p
- hsa-miR-199b-3p
- hsa-miR-222-5p
- hsa-miR-3129-5p
- hsa-miR-323a-3p
- hsa-miR-335-5p
- hsa-miR-3929
- hsa-miR-4477b
- hsa-miR-4478
- hsa-miR-4496
- hsa-miR-488-3p
- hsa-miR-500a-5p
- hsa-miR-5088-3p
- hsa-miR-651-3p
- hsa-miR-6762-3p
- hsa-miR-6806-5p
- hsa-miR-93-3p
- hsa-miR-936
